# acetylcholine-gated channel complex

Organism: Rattus norvegicus
Source: Gene Ontology annotations
Aspect: cellular component
Evidence codes: IBA biological aspect of ancestor; IDA direct assay; IEA electronic annotation; IGI genetic interaction; ISO sequence orthology; TAS traceable author statement

A homo- or hetero-pentameric protein complex that forms a transmembrane channel through which ions may pass in response to acetylcholine binding.

Genes annotated directly (17):
- Chrnd (cholinergic receptor nicotinic delta subunit): part of, IDA PMID:22461452; IBA; IEA; ISO
- Chrnb1 (cholinergic receptor nicotinic beta 1 subunit): part of, IDA PMID:22461452; IBA; IEA; ISO
- Stxbp5 (syntaxin binding protein 5): part of, ISO
- Chrna2 (cholinergic receptor nicotinic alpha 2 subunit): part of, IBA; IEA; ISO
- Chrna10 (cholinergic receptor nicotinic alpha 10 subunit): part of, IEA; ISO
- Chrna6 (cholinergic receptor nicotinic alpha 6 subunit): part of, IBA; ISO
- Chrnb2 (cholinergic receptor nicotinic beta 2 subunit): part of, IDA PMID:11259617; IDA PMID:11956333; IDA PMID:20796176; IGI with UniProtKB:P04757 PMID:21540349; 4 more
- Chrna3 (cholinergic receptor nicotinic alpha 3 subunit): part of, TAS PMID:12153472; IDA PMID:20796176; IGI with Chrnb2 PMID:21540349; IBA; 1 more
- Chrna5 (cholinergic receptor nicotinic alpha 5 subunit): part of, IDA PMID:20796176; IBA; IEA; ISO
- Chrna7 (cholinergic receptor nicotinic alpha 7 subunit): part of, IDA PMID:11259617; TAS PMID:12069582; IDA PMID:12645078; IDA PMID:21540349; 2 more
- Chrna9 (cholinergic receptor nicotinic alpha 9 subunit): part of, IDA PMID:12401316; IEA; ISO
- Chrna1 (cholinergic receptor nicotinic alpha 1 subunit): part of, TAS PMID:1702709; IDA PMID:22461452; IBA; IEA; 1 more
- Chrne (cholinergic receptor nicotinic epsilon subunit): part of, IDA PMID:22461452; IBA; IEA; ISO
- Chrnb4 (cholinergic receptor nicotinic beta 4 subunit): part of, TAS PMID:1689727; IDA PMID:20796176; IDA PMID:9030613; IBA; 1 more
- Chrnb3 (cholinergic receptor nicotinic beta 3 subunit): part of, TAS PMID:2703489; IDA PMID:9030613; IBA; ISO
- Chrng (cholinergic receptor nicotinic gamma subunit): part of, IDA PMID:22461452; IBA; IEA; ISO
- Chrna4 (cholinergic receptor nicotinic alpha 4 subunit): part of, IDA PMID:11259617; TAS PMID:12153472; IDA PMID:20796176; IDA PMID:22593584; 4 more

Identifier: GO:0005892
Synonyms: nicotinic acetylcholine-gated receptor-channel complex
Parent terms: is a monoatomic ion channel complex; is a plasma membrane signaling receptor complex
